positive regulation of type I interferon production (GO:0032481)
Rattus norvegicus, miEAA, GO Annotations indirect mature

microRNAs (2):
- rno-miR-146a-5p
- rno-miR-542-3p
